Organism: Rattus norvegicus
Source: miEAA, GO Annotations indirect mature

microRNAs (1):
rno-miR-17-5p

microRNA set: lysosomal matrix (GO:1990836)
